# Fucoxanthin

Organism: Homo sapiens
Source: DSigDB
Evidence: PubChem bioassay activity

Targets (3):
- IL1B (interleukin 1 beta)
- TDP1 (tyrosyl-DNA phosphodiesterase 1): Potency 25.929 uM
- MAPT (microtubule associated protein tau): Potency 25.1189 uM
